Cardiovascular calcification
Homo sapiens, Human Phenotype Ontology gene annotations

Abnormal calcification in the cardiovascular system.

Identifier: HP:0011915
Parent terms: is a Ectopic calcification; is a Abnormal cardiovascular system morphology
Child terms with annotated genes: Vascular calcification (37); Cardiac valve calcification (14); Myocardial calcification (2)

Genes with this phenotype in their diseases (1):
- B2M (beta-2-microglobulin): Variant ABeta2M amyloidosis (ORPHA:314652, occasional)

Further genes annotated to more specific terms (42):
RIGI, TREX1, MTX2, GATA5, SAMHD1, ADAR, ABCG8, ABCC6, ROBO4, XPR1, LDLR, ERCC6, NKX2-5, RNASEH2C, ENPP1, GBA1, FBN1, NAA60, ERCC8, GALNT3, RNU7-1, ABCG5, SLC20A2, RNASEH2A, PCSK9,
LDLRAP1, APOB, STAT1, LMNA, ZMPSTE24, RNASEH2B, MYORG, JAM2, NT5E, LSM11, NOTCH1, SLC34A2, SMAD6, IFIH1, HGD, PDGFB, PDGFRB
